# PMC7348149-JCMM-24-8103-s003.xlsx-Sheet1-Additional Table 2 226 Up-Regulated DEGs In Immuereactive Ovarian Cancer

Organism: Homo sapiens
Source: Enrichr library Rummagene signatures
Set type: gene sets mined from supplementary tables of open-access papers
Resource: https://rummagene.com/

Labelled up (235):
CLDN3, DTL, AGMAT, TMC6, H3-3A, TNFAIP2, FXYD3, PPP1CA, LYPD1, UBA1, KLK8, CKS2, HMGCS2, KIF18B, S100A2, RASAL1, HMGB3, H2AC18, UGT2B11, RNF19B, CENPA, TCIM, MTHFD2, CD47, PEA15,
PKM, PFKP, TDO2, NUAK2, KIF14, DUSP4, IRF6, ST14, H2AX, DESI2, CENPM, WFDC2, CD24, GRHL2, GPSM2, PLEKHB1, UGT2B7, DUSP10, PNP, VANGL1, DPP3, CYB561, SLC39A4, SPC25, ELF3,
CEP55, HMMR, SLC5A1, TOP2A, SPDEF, FASN, HMGA1, S100A1, EIF4G1, AGPAT2, KIF2C, TTC39A, H2AC8, SLC35A2, DNA2, SLC52A1, TACC3, KIF15, ADAP1, LCN2, CCNE2, CDKN2A, PUF60, NCAPG, PAQR4,
MICALL1, TRIP13, H3-5, TMPRSS4, SLC34A2, MCM4, CENPF, MELK, CLDN10, KIF4A, UBE2C, BACE2, DYRK2, UCP2, EPHA1, DLGAP5, INHBC, KIF20A, BIRC5, MCM10, MYH14, ECT2, BSPRY, ARPC1B, SOX17,
GDPD2, MUC1, CLDN7, BOLA2, CCNA2, NPAS2, TSPAN15, MYO6, IFI27L2, SIPA1L3, SOX9, PRC1, ADGRG1, ASS1, FOXM1, PIGR, BBOX1, SLC52A2, PCDH7, DDR1, MPZL2, ARF6, TNS4, TRAF4, MECOM,
IFI27, VASP, CP, SCGB2A1, TUBA4A, PRSS8, CXCR4, UGT2B4, PKP3, CLDN4, KIF4B, SORT1, ESRP1, SCGB2A2, GFUS, NEK2, AP1M2, HTR3A, KRT23, H2AC19, BBLN, UGT2B15, IDO1, CNNM4, S100A11,
BCL2L1, MAPK13, PAX8, TTK, CXCL13, CLEC5A, H2AC4, BAZ1A, BIK, JUP, TK1, SRPK1, BOLA2B, PCDH1, PFN1, RECQL4, MYCLP1, UGT2B17, EXPH5, LRP8, RHOF, VTCN1, H2BC5, ISG15, CASZ1,
PRPF40A, CRABP2, H2AC7, HOMER2, PYCR1, STIL, FOLR1, TTC22, E2F8, RFXANK, CELSR1, JAG2, LPAR3, EYA2, MYCL, WWC1, CYBA, KLK6, TCF7, LLGL2, MYB, IDH2, JPT1, CD82, HDGF,
GALNT6, CENPU, HJURP, SFN, SLC7A1, PCLAF, BUB1B, GINS1, FAM174B, DNAJC10, VWA1, EHF, UBE2H, BUB1, SCNN1A, RRM2, ARPC5L, CDK1, CDCA8, CCNB2, BCL11A, UGT2B28, TFAP2A, IFI27L1, KCNN4,
INAVA, SORD, TPD52, MREG, GJB1, CX3CL1, PSAT1, RALA, ASRGL1, UGT2B10

Study: PMC7348149
